# alpha-1B adrenergic receptor binding

Organism: Homo sapiens
Source: miEAA, miRPathDB GO Molecular function mature

microRNAs (1):
hsa-miR-491-5p
